Disease: Carcinoma, Cribriform
Species: Homo sapiens
Database: DisGeNET, curated associations
UMLS: C0205643
Class: Neoplastic Process

Associated genes (116):
- TP53 (tumor protein p53): score 0.50; CTD; 3 papers
- ABL1 (ABL proto-oncogene 1, non-receptor tyrosine kinase): score 0.30; CTD; 1 papers
- ALOX5 (arachidonate 5-lipoxygenase): score 0.30; CTD; 1 papers
- ALOX12B (arachidonate 12-lipoxygenase, 12R type): score 0.30; CTD; 1 papers
- APC (APC regulator of Wnt signaling pathway): score 0.30; CTD; 2 papers
- BIRC5 (baculoviral IAP repeat containing 5): score 0.30; CTD; 1 papers
- APOA1 (apolipoprotein A1): score 0.30; CTD; 1 papers
- APOE (apolipoprotein E): score 0.30; CTD; 1 papers
- AZGP1 (alpha-2-glycoprotein 1, zinc-binding): score 0.30; CTD; 1 papers
- CCND1 (cyclin D1): score 0.30; CTD; 1 papers
- BCL2 (BCL2 apoptosis regulator): score 0.30; CTD; 1 papers
- CEACAM1 (CEA cell adhesion molecule 1): score 0.30; CTD; 1 papers
- CA1 (carbonic anhydrase 1): score 0.30; CTD; 1 papers
- CA2 (carbonic anhydrase 2): score 0.30; CTD; 1 papers
- DDR1 (discoidin domain receptor tyrosine kinase 1): score 0.30; CTD; 1 papers
- CASP8 (caspase 8): score 0.30; CTD; 1 papers
- RUNX3 (RUNX family transcription factor 3): score 0.30; CTD; 1 papers
- CDKN1C (cyclin dependent kinase inhibitor 1C): score 0.30; CTD; 1 papers
- CDKN2A (cyclin dependent kinase inhibitor 2A): score 0.30; CTD; 1 papers
- CKB (creatine kinase B): score 0.30; CTD; 1 papers
- CCN2 (cellular communication network factor 2): score 0.30; CTD; 1 papers
- CTNNB1 (catenin beta 1): score 0.30; CTD; 3 papers
- CYP2A6 (cytochrome P450 family 2 subfamily A member 6): score 0.30; CTD; 1 papers
- CYP2E1 (cytochrome P450 family 2 subfamily E member 1): score 0.30; CTD; 1 papers
- CYP19A1 (cytochrome P450 family 19 subfamily A member 1): score 0.30; CTD; 1 papers
- CYP26A1 (cytochrome P450 family 26 subfamily A member 1): score 0.30; CTD; 1 papers
- DAPK1 (death associated protein kinase 1): score 0.30; CTD; 1 papers
- ACE (angiotensin I converting enzyme): score 0.30; CTD; 1 papers
- DNMT1 (DNA methyltransferase 1): score 0.30; CTD; 1 papers
- EEF2 (eukaryotic translation elongation factor 2): score 0.30; CTD; 1 papers
- EGF (epidermal growth factor): score 0.30; CTD; 1 papers
- EGFR (epidermal growth factor receptor): score 0.30; CTD; 5 papers
- ENO1 (enolase 1): score 0.30; CTD; 1 papers
- ERBB2 (erb-b2 receptor tyrosine kinase 2): score 0.30; CTD; 2 papers
- ESR1 (estrogen receptor 1): score 0.30; CTD; 2 papers
- ESR2 (estrogen receptor 2): score 0.30; CTD; 1 papers
- EFEMP1 (EGF-like fibulin extracellular matrix protein 1): score 0.30; CTD; 1 papers
- FGF9 (fibroblast growth factor 9): score 0.30; CTD; 1 papers
- MTOR (mechanistic target of rapamycin kinase): score 0.30; CTD; 1 papers
- GAST (gastrin): score 0.30; CTD; 1 papers
- GAGE1 (G antigen 1): score 0.30; CTD; 1 papers
- GPX3 (glutathione peroxidase 3): score 0.30; CTD; 1 papers
- GRB7 (growth factor receptor bound protein 7): score 0.30; CTD; 1 papers
- HOXA10 (homeobox A10): score 0.30; CTD; 1 papers
- HSPA8 (heat shock protein family A (Hsp70) member 8): score 0.30; CTD; 1 papers
- HSPD1 (heat shock protein family D (Hsp60) member 1): score 0.30; CTD; 1 papers
- ID3 (inhibitor of DNA binding 3): score 0.30; CTD; 1 papers
- IFNA1 (interferon alpha 1): score 0.30; CTD; 1 papers
- IL1B (interleukin 1 beta): score 0.30; CTD; 1 papers
- CXCL8 (C-X-C motif chemokine ligand 8): score 0.30; CTD; 1 papers
- KCNQ1 (potassium voltage-gated channel subfamily Q member 1): score 0.30; CTD; 1 papers
- KDR (kinase insert domain receptor): score 0.30; CTD; 1 papers
- KRAS (KRas proto-oncogene, GTPase): score 0.30; CTD; 3 papers
- KRT8 (keratin 8): score 0.30; CTD; 1 papers
- MET (MET proto-oncogene, receptor tyrosine kinase): score 0.30; CTD; 2 papers
- MKI67 (marker of proliferation Ki-67): score 0.30; CTD; 1 papers
- KMT2A (lysine methyltransferase 2A): score 0.30; CTD; 1 papers
- MMP14 (matrix metallopeptidase 14): score 0.30; CTD; 1 papers
- MPP1 (MAGUK p55 scaffold protein 1): score 0.30; CTD; 1 papers
- MUC2 (mucin 2, oligomeric mucus/gel-forming): score 0.30; CTD; 1 papers
- MYC (MYC proto-oncogene, bHLH transcription factor): score 0.30; CTD; 1 papers
- NFKB1 (nuclear factor kappa B subunit 1): score 0.30; CTD; 1 papers
- NOS3 (nitric oxide synthase 3): score 0.30; CTD; 1 papers
- NPPA (natriuretic peptide A): score 0.30; CTD; 1 papers
- OGG1 (8-oxoguanine DNA glycosylase): score 0.30; CTD; 1 papers
- PAWR (pro-apoptotic WT1 regulator): score 0.30; CTD; 1 papers
- PCNA (proliferating cell nuclear antigen): score 0.30; CTD; 1 papers
- PGAM1 (phosphoglycerate mutase 1): score 0.30; CTD; 1 papers
- PGR (progesterone receptor): score 0.30; CTD; 1 papers
- PHB1 (prohibitin 1): score 0.30; CTD; 1 papers
- SERPINA1 (serpin family A member 1): score 0.30; CTD; 1 papers
- PIK3CA (phosphatidylinositol-4,5-bisphosphate 3-kinase catalytic subunit alpha): score 0.30; CTD; 1 papers
- PLAU (plasminogen activator, urokinase): score 0.30; CTD; 1 papers
- PPARG (peroxisome proliferator activated receptor gamma): score 0.30; CTD; 1 papers
- PRKD1 (protein kinase D1): score 0.30; CTD; 1 papers
- PRL (prolactin): score 0.30; CTD; 1 papers
- PTEN (phosphatase and tensin homolog): score 0.30; CTD; 1 papers
- PTGER1 (prostaglandin E receptor 1): score 0.30; CTD; 1 papers
- PTGS2 (prostaglandin-endoperoxide synthase 2): score 0.30; CTD; 2 papers
- PTPN11 (protein tyrosine phosphatase non-receptor type 11): score 0.30; CTD; 1 papers
- RARB (retinoic acid receptor beta): score 0.30; CTD; 1 papers
- ROBO1 (roundabout guidance receptor 1): score 0.30; CTD; 1 papers
- SMARCC1 (SWI/SNF related BAF chromatin remodeling complex subunit C1): score 0.30; CTD; 1 papers
- SOD2 (superoxide dismutase 2): score 0.30; CTD; 1 papers
- SPP1 (secreted phosphoprotein 1): score 0.30; CTD; 2 papers
- STAT3 (signal transducer and activator of transcription 3): score 0.30; CTD; 2 papers
- STAT5A (signal transducer and activator of transcription 5A): score 0.30; CTD; 2 papers
- STK11 (serine/threonine kinase 11): score 0.30; CTD; 1 papers
- SYCP1 (synaptonemal complex protein 1): score 0.30; CTD; 1 papers
- TCF7L2 (transcription factor 7 like 2): score 0.30; CTD; 1 papers
- TGFB1 (transforming growth factor beta 1): score 0.30; CTD; 1 papers
- TNF (tumor necrosis factor): score 0.30; CTD; 2 papers
- TPM3 (tropomyosin 3): score 0.30; CTD; 1 papers
- TYRP1 (tyrosinase related protein 1): score 0.30; CTD; 1 papers
- UGT2B17 (UDP glucuronosyltransferase family 2 member B17): score 0.30; CTD; 1 papers
- VEGFA (vascular endothelial growth factor A): score 0.30; CTD; 1 papers
- NCOA3 (nuclear receptor coactivator 3): score 0.30; CTD; 1 papers
- ARID1A (AT-rich interaction domain 1A): score 0.30; CTD; 1 papers
- TP63 (tumor protein p63): score 0.30; CTD; 1 papers
- TNFRSF10A (TNF receptor superfamily member 10a): score 0.30; CTD; 1 papers
- NR1I2 (nuclear receptor subfamily 1 group I member 2): score 0.30; CTD; 1 papers
- SELENBP1 (selenium binding protein 1): score 0.30; CTD; 2 papers
- CYP7B1 (cytochrome P450 family 7 subfamily B member 1): score 0.30; CTD; 1 papers
- MSLN (mesothelin): score 0.30; CTD; 1 papers
- RAMP2 (receptor activity modifying protein 2): score 0.30; CTD; 1 papers
- RASSF1 (Ras association domain family member 1): score 0.30; CTD; 1 papers
- PYCARD (PYD and CARD domain containing): score 0.30; CTD; 1 papers
- PLCE1 (phospholipase C epsilon 1): score 0.30; CTD; 1 papers
- GMPR2 (guanosine monophosphate reductase 2): score 0.30; CTD; 1 papers
- GHRL (ghrelin and obestatin prepropeptide): score 0.30; CTD; 1 papers
- KRT20 (keratin 20): score 0.30; CTD; 1 papers
- GKN1 (gastrokine 1): score 0.30; CTD; 1 papers
- KMT2C (lysine methyltransferase 2C): score 0.30; CTD; 1 papers
- HRH4 (histamine receptor H4): score 0.30; CTD; 1 papers
- FAT4 (FAT atypical cadherin 4): score 0.30; CTD; 1 papers
- VTI1A (vesicle transport through interaction with t-SNAREs 1A): score 0.30; CTD; 1 papers
